Disease: common wart
Species: Danio rerio
Database: Alliance of Genome Resources disease annotations
Description: A viral infectious disease that results in infection located in skin, has material basis in human papillomavirus (types 2 and 4). This infection is characterized by a raised wart with roughened surface, most common on hands, but can grow anywhere on the body.
Identifier: DOID:11165
Parent terms: is a Human papillomavirus infectious disease
Evidence codes: IEA electronic annotation

Associated genes (5):
- mhc2d8.45b1 (major histocompatibility complex class II d8.45b1): implicated via orthology, IEA based on HLA-DQB1 (Hsa)
- mhc2dab (major histocompatibility complex class II DAB gene): implicated via orthology, IEA based on HLA-DQB1 (Hsa)
- mhc2dbb (major histocompatibility complex class II DBB gene): implicated via orthology, IEA based on HLA-DQB1 (Hsa)
- mhc2dcb (major histocompatibility complex class II DCB gene): implicated via orthology, IEA based on HLA-DQB1 (Hsa)
- mhc2dgb (major histocompatibility complex class II DGB gene): implicated via orthology, IEA based on HLA-DQB1 (Hsa)
